Disease: Isobutyryl-CoA dehydrogenase deficiency
Species: Homo sapiens
Database: Orphanet rare diseases and associated genes
Description: A rare organic aciduria characterized by isolated elevation of C4-acylcarnitine. Patient may be asymptomatic (notably during the early childhood) or may present with anemia, dilated cardiomyopathy, mild peripheral pulmonary stenosis, and carnitine deficiency. Mild developmental delay, speech delay, muscle hypotonia, emesis and dehydration have also been reported.
Identifier: ORPHA:79159
Parent terms: is a Syndrome associated with dilated cardiomyopathy; is a Classic organic aciduria

Associated genes (1):
- ACAD8 (acyl-CoA dehydrogenase family member 8): disease-causing germline mutation(s) (loss of function), PMID:24635911
